ERVK3-1
Homo sapiens, miEAA, NPInter precursor

microRNAs (3):
- hsa-mir-137
- hsa-mir-196a-2
- hsa-mir-206
